Organism: Candidozyma auris
Source: Gene Ontology annotations
Aspect: cellular component
Evidence codes: IEA electronic annotation

Genes annotated directly (1):
- B9J08_001463: located in, IEA

Further genes annotated to more specific terms (36):
- ACT1 (actin)
- B9J08_000067
- B9J08_000071
- B9J08_000074
- B9J08_000269
- B9J08_000354
- B9J08_000492
- B9J08_000790
- B9J08_000810
- B9J08_000945
- B9J08_000984
- B9J08_001230
- B9J08_001311
- B9J08_001432
- B9J08_001868
- B9J08_002206
- B9J08_002322
- B9J08_002323
- B9J08_002414
- B9J08_002608
- B9J08_002829
- B9J08_002838
- B9J08_003034
- B9J08_003069
- B9J08_003359
- B9J08_003387
- B9J08_003854
- B9J08_004138
- B9J08_004339
- B9J08_004653
- B9J08_004935
- B9J08_004936
- B9J08_004970
- CDC10 (septin CDC10)
- CNA1
- FKS1

GO term: cortical cytoskeleton
The portion of the cytoskeleton that lies just beneath the plasma membrane.
Identifier: GO:0030863
Parent terms: is a cytoskeleton; part of cell cortex
Child terms with annotated genes: cortical actin cytoskeleton (33); cortical microtubule cytoskeleton (3); eisosome filament (1)
